GO term: regulation of system process
Species: Sus scrofa
Database: Gene Ontology annotations
Description: Any process that modulates the frequency, rate or extent of a system process, a multicellular organismal process carried out by any of the organs or tissues in an organ system.
Identifier: GO:0044057
Parent terms: is a regulation of multicellular organismal process
Regulates: regulates system process
Child terms with annotated genes: regulation of nervous system process (39); regulation of digestive system process (19); regulation of endocrine process (26); regulation of excretion (2); regulation of respiratory system process (5); regulation of muscle system process (116); regulation of renal system process (7); regulation of transport across blood-brain barrier (1); regulation of blood circulation (108)
Aspect: biological process
Evidence codes: IEA electronic annotation

Genes annotated directly (2):
- CORIN (corin, serine peptidase): involved in, IEA
- DMD (dystrophin): involved in, IEA

Further genes annotated to more specific terms (247):
TFF2, NR1H3, FKBP1A, TMEM25, PDE9A, TNNT1, FGF10, LMCD1, GALR1, PIRT, SCN4B, AVPR2, GJA5, MTG2, ADGRD1, F2R, CRY2, TNNC2, SVEP1, TMEM161B, RNLS, ATP2A2, GSK3A, IL6, C5H12orf57,
ZFHX2, DSP, AGTR1, CAV3, TNNI3, FMR1, TGFB2, DSC2, AKAP6, CARTPT, GRM1, TPPP, ZNF488, ATP1B1, JUP, SLC22A5, NEUROD1, ADRA1D, ATP1A2, CASQ2, TNFRSF1B, SOAT2, HRH2, CASQ1, S100A1,
FKBP1B, F2RL1, HAMP, MYLK2, WNK3, ADM2, MYOCD, APP, GCH1, CDK18, C1QTNF1, ANK2, AKAP9, CTTN, NMU, KCNQ1, CRHR1, MYMK, ADM5, EDN3, GRP, KBTBD13, SCN1B, NOS1, TNF,
TRPM4, NKX3-1, FTO, MYL3, HCN4, ACE2, NEUROG1, SLC8A3, HTR1A, CAMK2G, SCN10A, TNNI3K, NLGN1, ABCG5, ADORA1, CTNNA3, ADRB3, MGLL, KCNE5, PKP2, RANGRF, GPR171, TACR1, ATP2B4, SHANK1,
CST7, TNNT2, TMEM98, ADRA2A, OR51E2, INHA, OXT, SPHK1, TBXA2R, PHOX2B, EDN2, NOTCH1, CCL3L1, RGS2, HIP1R, INS, SRC, RNF10, NALCN, GRK2, SLC9A1, SPP1, EGR2, TMEM100, DOCK5,
CHRM2, LMNA, HRC, CHRM3, SMAD4, INHBA, LPCAT3, CRH, ACE, KCNE2, EDN1, MIR92A-1, CACNA2D1, SRF, GJA1, MAPK8IP2, OPRK1, HTR2C, ADRA2C, MYL4, BMP10, MAG, CRHBP, ACP3, ATP2B1,
NPPA, KCNJ2, FOXO3, TACR2, PGR, GAL, TRPV4, MYOG, LRRK2, INHBB, GHRL, GJC1, SOD1, MTG1, GPER1, NALF1, WNT7A, FBXO32, CACNA1C, AGER, EDNRB, AGT, P2RX4, GNAQ, AVPR1A,
HRH1, SCN3B, TMEM108, SLC8A1, SETD3, SRI, KCNE4, CRY1, SPX, ADRA1B, CHRNA7, ADRB2, NPVF, HDAC4, ADM, PTPRO, ADIPOQ, EDNRA, GATA5, HAND2, UCN, CDK5RAP1, BDKRB1, GBA1, OXTR,
AQP1, RYR2, HCRT, A0A8W4FMC1, CUX2, ACTN3, EMP2, AVPR1B, ADRB1, GHSR, TSHZ3, KCNE1, TIFAB, SMAD7, TNNT3, ZDHHC21, MTPN, APOE, ADRA2B, KCNK9, CAMK2D, TNFRSF1A, FGG, IL1B, SCN5A,
MYLK, ITGB1, SCN4A, TP53, CALHM5, ATPSCKMT, ADRA1A, KCNMA1, ENPP7, TRPC3, TNNC1, SLC1A1, RHOA, CLIC2, GLRA1, AVP, CYP8B1, DMPK, RNF207, PLN, KCNJ5, SCN2B
